microRNA set: peptide secretion
Species: Homo sapiens
Database: miEAA, miRPathDB GO Biological process mature

microRNAs (10):
- hsa-miR-205-5p
- hsa-miR-33a-5p
- hsa-miR-29b-3p
- hsa-miR-125a-5p
- hsa-miR-146a-5p
- hsa-miR-22-3p
- hsa-miR-200a-3p
- hsa-miR-146b-5p
- hsa-miR-135a-5p
- hsa-miR-29a-3p
